Organism: Homo sapiens
Source: Probes & Drugs

Targets (10):
- ATP1A1 (ATPase Na+/K+ transporting subunit alpha 1): inhibitor; drug target
- ATP1A2 (ATPase Na+/K+ transporting subunit alpha 2): inhibitor; drug target
- ATP1A3 (ATPase Na+/K+ transporting subunit alpha 3): inhibitor; drug target
- ATP1A4 (ATPase Na+/K+ transporting subunit alpha 4): inhibitor; drug target
- ATP1B1 (ATPase Na+/K+ transporting subunit beta 1): inhibitor; drug target
- ATP1B2 (ATPase Na+/K+ transporting subunit beta 2): inhibitor; drug target
- ATP1B3 (ATPase Na+/K+ transporting subunit beta 3): inhibitor; drug target
- FXYD2 (FXYD domain containing ion transport regulator 2): inhibitor; drug target
- PAX8 (paired box 8): cellular pActivity 6.1
- RORC (RAR related orphan receptor C): biochemical pActivity 5.15

Compound: LANATOSIDE C
